# cellular response to antibiotic (GO:0071236)

Organism: Danio rerio
Source: FishEnrichr library GO Biological Process GeneRIF Predicted zscore
Set type: genes predicted for the term from their co-expression with genes already linked to it

Genes (88):
- cxcl8a (C-X-C motif chemokine ligand 8a)
- csf3a (colony stimulating factor 3 (granulocyte) a)
- cd180 (CD180 molecule)
- hamp (hepcidin antimicrobial peptide)
- mmp13a.1 (matrix metallopeptidase 13a, tandem duplicate 1)
- slc16a7 (solute carrier family 16 member 7)
- pitpnaa (phosphatidylinositol transfer protein, alpha a)
- igfbp2a (insulin like growth factor binding protein 2a)
- fxyd3 (FXYD domain containing ion transport regulator 3)
- f10 (coagulation factor X)
- havcr1 (hepatitis A virus cellular receptor 1)
- slco1d1 (solute carrier organic anion transporter family, member 1D1)
- hsd17b4 (hydroxysteroid 17-beta dehydrogenase 4)
- pmaip1 (phorbol-12-myristate-13-acetate-induced protein 1)
- mafba (MAF bZIP transcription factor Ba)
- gadd45aa (growth arrest and DNA damage inducible alpha a)
- myd88 (MYD88 innate immune signal transduction adaptor)
- elovl2 (ELOVL fatty acid elongase 2)
- mboat4 (membrane bound O-acyltransferase domain containing 4)
- igf2b (insulin like growth factor 2b)
- ccr7 (C-C motif chemokine receptor 7)
- psmd10 (proteasome 26S subunit, non-ATPase 10)
- rgs2 (regulator of G protein signaling 2)
- il7r (interleukin 7 receptor)
- cnpy1 (canopy FGF signaling regulator 1)
- gpx4a (glutathione peroxidase 4a)
- aldh1l1 (aldehyde dehydrogenase 1 family, member L1)
- dio2 (iodothyronine deiodinase 2)
- cldn15lb (claudin 15-like b)
- spi1b (Spi-1 proto-oncogene b)
- slc7a7 (solute carrier family 7 member 7)
- eepd1 (endonuclease/exonuclease/phosphatase family domain containing 1)
- ticam1 (TIR domain containing adaptor molecule 1)
- il1b (interleukin 1, beta)
- trpv1 (transient receptor potential cation channel, subfamily V, member 1)
- loxl3b (lysyl oxidase like 3b)
- p2rx4a (purinergic receptor P2X, ligand-gated ion channel, 4a)
- sdc4 (syndecan 4)
- park7 (parkinson protein 7)
- rbp4 (retinol binding protein 4, plasma)
- manf (mesencephalic astrocyte-derived neurotrophic factor)
- rab1ab (RAB1A, member RAS oncogene family b)
- tspan36 (tetraspanin 36)
- tfa (transferrin-a)
- shbg (sex hormone-binding globulin)
- etsrp (ETS1-related protein)
- cxcl8b.1 (C-X-C motif chemokine ligand 8b, tandem duplicate 1)
- cisha (cytokine inducible SH2 containing protein a)
- rap1b (RAP1B, member of RAS oncogene family)
- pgrmc1 (progesterone receptor membrane component 1)
- spast (spastin)
- igf1 (insulin like growth factor 1)
- il4 (interleukin 4)
- tnfrsf1a (tumor necrosis factor receptor superfamily, member 1a)
- tfr2 (transferrin receptor 2)
- cd164 (CD164 molecule, sialomucin)
- esr2b (estrogen receptor 2b)
- mif (macrophage migration inhibitory factor)
- jdp2b (Jun dimerization protein 2b)
- il4r.1 (interleukin 4 receptor, tandem duplicate 1)
- ponzr1 (plac8 onzin related protein 1)
- uqcrb (ubiquinol-cytochrome c reductase binding protein)
- zgc:162025 (zgc:162025)
- slc31a1 (solute carrier family 31 member 1)
- zap70 (zeta chain of T cell receptor associated protein kinase 70)
- usb1 (U6 snRNA biogenesis 1)
- optn (optineurin)
- tm4sf5 (transmembrane 4 L six family member 5)
- leg1.2 (liver-enriched gene 1, tandem duplicate 2)
- igfbp1a (insulin like growth factor binding protein 1a)
- angptl3 (angiopoietin like 3)
- pllp (plasmolipin)
- nme2b.1 (NME/NM23 nucleoside diphosphate kinase 2b, tandem duplicate 1)
- fgf19 (fibroblast growth factor 19)
- cxcl18b (chemokine (C-X-C motif) ligand 18b)
- gna12a (G protein subunit alpha 12a)
- snx5 (sorting nexin 5)
- ak2 (adenylate kinase 2)
- fosl2 (FOS like 2, AP-1 transcription factor subunit)
- ifi30a (IFI30 lysosomal thiol reductase a)
- tnfb (tumor necrosis factor b (TNF superfamily, member 2))
- socs1a (suppressor of cytokine signaling 1a)
- mpeg1.1 (macrophage expressed 1, tandem duplicate 1)
- ccbe1 (collagen and calcium binding EGF domains 1)
- dio1 (iodothyronine deiodinase 1)
- cat (catalase)
- leg1.1 (liver-enriched gene 1, tandem duplicate 1)
- agt (angiotensinogen)
